# mRNA cleavage stimulating factor complex

Organism: Sus scrofa
Source: Gene Ontology annotations
Aspect: cellular component
Evidence codes: IBA biological aspect of ancestor; IEA electronic annotation

A protein complex required for mRNA cleavage but not for poly(A) addition.

Genes annotated directly (2):
- CSTF1 (cleavage stimulation factor subunit 1): part of, IEA; IBA
- CSTF3 (cleavage stimulation factor subunit 3): part of, IBA; IEA

Identifier: GO:0005848
Parent terms: is a mRNA cleavage factor complex
